Organism: Danio rerio
Source: FishEnrichr library Anatomy GeneRIF
Set type: genes linked to the term through PubMed papers that mention both

Genes (180):
a2m2e, ahr2, amh, angptl1a, angptl2b, angptl6, anos1a, anxa4, ar, arxa, ascl1b, aurkb, bhlha15, boc, calcr, cdo1, cfl1l, chuk, cldn5a, cldne, col2a1a, ctcf, cxcl12a, cxcr4b, cyp19a1a,
cyp26b1, cyp26c1, dbx1b, dio3b, dkk1b, dla, dmd, dnd1, dtnba, dyrk1b, enpp2, epcam, esr2a, esrra, ext1a, ext1b, ext1c, fabp2, fgf4, fgf8a, foxa2, foxd3, foxe3, foxi1, foxj1a,
foxp2, fyna, fzd2, fzd7b, fzd8a, fzd9b, gata4, gdf3, gpr132b, gpx4a, gpx4b, greb1, hdac1, her1, her12, her5, hnf1ba, hoxd4a, hspb12, hspb7, id3, ifitm1, ifitm5, igf1, il7r,
isl2a, klf2a, klf2b, klf8, lamb1a, lmo4b, lnx2a, lnx2b, map9, mcoln1a, mcoln1b, meis1b, mid1ip1l, mmp15a, mmp15b, msgn1, mustn1a, mustn1b, mxtx2, mycn, myh10, myo1b, myo1cb, nav3, ncln,
ndr2, net1, neurod1, neurog3, nherf1a, nkx2-5, nlk2, nomo, notch1b, nr2e1, nr2e3, nr3c1, nr5a1a, olig2, osbpl2a, osbpl2b, otol1a, otpb, parp3, pax2a, pax4, pax6a, pax8, pax9, pcdh19,
pcdh1g18, pdlim7, pmaip1, ppp1r12a, prox1a, ptf1a, pthlha, rac3b, rax, rbmx, rbp4, rfng, robo2, runx1, scarb2a, septin7b, sfrp1a, sgca, six3b, slc26a2, slc3a2a, slit1a, snai1a, snai1b, soat2,
sox17, sox18, sox2, sox3, sox32, sox7, sox9a, spaw, stm, tbx22, tbx5a, tbx6, tdgf1, ttpa, vegfc, vim, vox, vrtn, wdr81, wls, wnt4, wnt8-2, wnt8b, zeb1a, zeb1b,
zfyve9a, zic1, zmiz2, znf503, znf703

Gene set: embryonic structure
